Organism: Homo sapiens
Source: Harmonizome dataset GeneRIF Biological Term Annotations
Set type: biological term
Association: gene-biological term associations from literature-supported statements describing functions of genes
Measurement: association by literature curation

Genes (287):
AAAS, ABCB1, ADCYAP1, ADM, AHR, AIP, AKT1, ANOS1, APOE, ASCL1, ATG9B, BAG1, BAX, BCL2, BCL6, BIRC5, BMP4, BRAF, BRINP3, BSG, CACNA2D4, CALCA, CASP3, CCNB2, CCND1,
CD276, CD79B, CDH1, CDH13, CDH2, CDK5R1, CDKN1A, CDKN1B, CDKN2A, CDKN2C, CDX2, CGA, CGB3, CLDN9, CLU, CRABP1, CREB1, CSH1, CTBP1, CTHRC1, CTNNA1, CTNNB1, CTSB, CTSL, CUL4A,
CXCL12, CXCR4, CYP11A1, DDR1, DICER1, DIO1, DIO2, DLK1, DNMT3B, DRD2, E2F1, EGFR, EPS8, ERBB2, ESM1, ESR1, ESR2, ESRP1, ETV1, FAS, FASLG, FGF2, FGF8, FGFR1, FGFR4,
FMR1, FOLR1, FOXA1, FOXO1, FPR2, FSHB, FSHR, FZD6, GADD45B, GADD45G, GALR3, GH1, GHR, GHRH, GHRHR, GHRL, GHSR, GLB1, GLI2, GNAS, GNRHR, GPHA2, GRP, GSTP1, HCRTR1,
HDAC2, HESX1, HFE, HGF, HIF1A, HMGA1, HMGA2, HPSE, HSD11B2, IDE, IFNG, IGF1, IL12B, IL17RA, IL22, IL22RA1, IL6, ISL1, ITGB1, KCNH1, KDR, KISS1, KISS1R, KL, KLRK1,
KRT20, LAPTM4B, LEPR, LGALS3, LHB, LHX2, LHX3, LHX4, LHX6, LIF, LRIG2, LRIG3, LRRC4, MAP2, MAPK1, MAPK3, MC2R, MCM2, MEG3, MEN1, MEST, MET, MGMT, MICA, MIR107,
MIR122, MIR128-1, MIR130B, MIR132, MIR15A, MIR23B, MIR26A1, MIR26B, MIR493, MIRLET7A1, MKI67, MMP2, MMP9, MSH6, MSX1, MYC, NCAM1, NELFE, NES, NEUROD1, NGFR, NNAT, NOTCH3, NPFFR1, NPPC,
NPR2, NPVF, NPY, NR0B1, NR1H2, NR1H3, NR3C1, NR5A1, NTRK1, NTRK2, NTRK3, NTS, NTSR1, NTSR2, OGN, OTX2, PAM16, PARP1, PAX6, PCNA, PDE11A, PDE8B, PGR, PIK3CA, PITX1,
PITX2, PLAGL1, PNPLA6, POMC, POU1F1, PPARG, PRKAR1A, PRKCD, PRL, PROKR2, PROM1, PROP1, PTEN, PTGS2, PTH2, PTH2R, PTK2, PTMA, PTTG1, PTTG1IP, RAB18, RAB3B, RASSF1, RASSF3, RB1,
RBM28, RERG, RET, RLN3, RUNX1, RUNX2, RWDD3, SCGB1D2, SCGN, SDHD, SELENOT, SFRP2, SFRP4, SHH, SKIC3, SKP2, SLC5A5, SMARCA4, SNAI2, SNAP25, SOCS1, SOX2, SOX3, SOX5, SRSF1,
SSTR1, SSTR2, SSTR3, SSTR4, SSTR5, STAT3, STAT5A, STS, TAC1, TBCE, TBX19, TBXAS1, TF, TGFBR1, TGIF1, THBS1, THBS2, THRA, THRB, TLE5, TLR4, TNFSF15, TOP2A, TP53, TPH1,
TPH2, TRAPPC2B, TSHB, UCN3, VEGFA, VEGFC, VIP, WEE1, WIF1, WNT4, WT1, ZAR1

Gene list: pituitary
